Organism: Rattus norvegicus
Source: Rat Genome Database disease ontology annotations
Evidence codes: ISO sequence orthology

Genes annotated directly (1):
- Prdx3 (peroxiredoxin 3): ISO from OMIM; ISO from ClinVar PMID:25741868

Disease: autosomal recessive spinocerebellar ataxia 32
An autosomal recessive cerebellar ataxia characterized by onset of gait ataxia in the second or third decade of life that has material basis in homozygous or compound heterozygous mutation in the PRDX3 gene on chromosome 10q26.
Identifier: DOID:0070413
Synonyms: SCAR32
Parent terms: is a autosomal recessive cerebellar ataxia
